# cfa-miR-592

Organism: Canis lupus familiaris
Source: miRDB v6.0
Method: targets predicted by MirTarget, scored from 50 to 100; a score above 80 is most likely real

Predicted targets, score 80 to 90 (36):
- ANGPTL2 (angiopoietin like 2)
- APOOL (apolipoprotein O like)
- CCDC146 (coiled-coil domain containing 146)
- CDC42SE2 (CDC42 small effector 2)
- CDK8 (cyclin dependent kinase 8)
- CEP135 (centrosomal protein 135)
- COLGALT1 (collagen beta(1-O)galactosyltransferase 1)
- CYCS (cytochrome c, somatic)
- DLD (dihydrolipoamide dehydrogenase)
- EDIL3 (EGF like repeats and discoidin domains 3)
- ELK3 (ETS transcription factor ELK3)
- ERAP1 (endoplasmic reticulum aminopeptidase 1)
- ERBB3 (erb-b2 receptor tyrosine kinase 3)
- FLRT2 (fibronectin leucine rich transmembrane protein 2)
- GPR141 (G protein-coupled receptor 141)
- GPR158 (G protein-coupled receptor 158)
- IQCB1 (IQ motif containing B1)
- LSAMP (limbic system associated membrane protein)
- LUZP6 (leucine zipper protein 6)
- MED1 (mediator complex subunit 1)
- NPHS1 (NPHS1 adhesion molecule, nephrin)
- NRXN1 (neurexin 1)
- NTN4 (netrin 4)
- ONECUT1 (one cut homeobox 1)
- PDE4D (phosphodiesterase 4D)
- PGGT1B (protein geranylgeranyltransferase type I subunit beta)
- PLEKHM3 (pleckstrin homology domain containing M3)
- QPCTL (glutaminyl-peptide cyclotransferase like)
- RIT1 (Ras like without CAAX 1)
- SAMD8 (sterile alpha motif domain containing 8)
- TCF12 (transcription factor 12)
- TMEM71 (transmembrane protein 71)
- TXNDC12 (thioredoxin domain containing 12)
- UBE4A (ubiquitination factor E4A)
- USF3 (upstream transcription factor family member 3)
- WSB1 (WD repeat and SOCS box containing 1)

Predicted targets, score 90 to 100 (10):
- CARTPT (CART prepropeptide)
- CNTNAP2 (contactin associated protein 2)
- H1-5 (H1.5 linker histone, cluster member)
- H2BC7 (H2B clustered histone 7)
- KLHL29 (kelch like family member 29)
- LRRC4C (leucine rich repeat containing 4C)
- PLCB4 (phospholipase C beta 4)
- RNF6 (ring finger protein 6)
- ROCK1 (Rho associated coiled-coil containing protein kinase 1)
- UVRAG (UV radiation resistance associated)

Transcript models since retired from RefSeq, score 80 or more (69):
- XM_014106784
- XM_014117523
- XM_014119639
- XM_005627082
- XM_005634571
- XM_005637877
- XM_014110450
- XM_014117522
- XM_005627706
- XM_005631101
- XM_014106774
- XM_014116112
- XM_005630989
- XM_014120337
- XM_005626103
- XM_014109430
- XM_005616692
- XM_014106875
- XM_014112002
- XM_856735
- XM_014110257
- XM_005622336
- XM_005635383
- XM_014111953
- XM_005638451
- XM_005638450
- XM_014121149
- XM_003434814
- XM_005628336
- XM_540305
- XM_003433916
- XM_014109432
- XM_014117413
- XM_005627085
- XM_850079
- XM_014117524
- XM_014111702
- XM_005616691
- XM_005631100
- XM_005627947
- XM_005628265
- XM_014116603
- XM_005621629
- XM_005630990
- XM_003639462
- XM_005619075
- XM_005638449
- XM_005618087
- XM_005627705
- XM_005631099
- XM_014106766
- XM_005641565
- XM_541146
- XM_014106773
- XM_014121148
- XM_014111010
- XM_014112915
- XM_546015
- XM_005626094
- XM_005627084
- XM_005615663
- XM_861842
- XM_005618086
- XM_005635384
- XM_014121147
- XM_014117525
- XM_014106278
- XM_014110453
- XM_014106775
